GO term: lipid tube assembly
Species: Rattus norvegicus
Database: Gene Ontology annotations
Description: The aggregation, arrangement and bonding together of a set of macromolecules to form a macromolecular complex that contains a tube of lipid surrounded by a protein coat involved in membrane shaping of vesicle membranes as they fuse or undergo fission.
Identifier: GO:0060988
Synonyms: lipid tubulation
Parent terms: is a protein-lipid complex assembly
Aspect: biological process
Evidence codes: IDA direct assay; IEA electronic annotation; ISO sequence orthology; ISS sequence or structural similarity

Genes annotated directly (3):
- Bin1 (bridging integrator 1): involved in, ISS; IEA; ISO
- Sh3gl2 (SH3 domain containing GRB2 like 2, endophilin A1): involved in, IDA PMID:20484046
- Snx9 (sorting nexin 9): involved in, IEA; ISO
